Organism: Rattus norvegicus
Source: Rat Genome Database disease ontology annotations (part 1 of 3)
Evidence codes: ISO sequence orthology

Genes annotated directly (464):
- Aars2: ISO from ClinVar PMID:25741868
- Aass: ISO from ClinVar PMID:28492532
- Abca4 (ATP binding cassette subfamily A member 4): ISO from ClinVar PMID:10090887
- Abcc4: ISO from ClinVar PMID:25741868
- Abcc6: ISO from ClinVar PMID:25741868
- Abcd4: ISO from ClinVar PMID:25741868
- Aco2 (aconitase 2): ISO from ClinVar PMID:25741868
- Acot9: ISO from ClinVar PMID:25741868
- Acsf3 (acyl-CoA synthetase family member 3): ISO from ClinVar PMID:28492532
- Actb: ISO from ClinVar PMID:28492532
- Actg1: ISO from ClinVar PMID:24033266
- Actn4: ISO from ClinVar PMID:25741868
- Adamts10: ISO from ClinVar PMID:25741868
- Adamts13: ISO from ClinVar PMID:25741868
- Adamts9: ISO from ClinVar PMID:28492532
- Adgra3: ISO from ClinVar PMID:28492532
- Adgrv1: ISO from ClinVar PMID:28492532
- Adipor1: ISO from ClinVar PMID:28492532
- Adk: ISO from ClinVar PMID:28492532
- Aebp1: ISO from ClinVar PMID:25741868
- Agap3: ISO from ClinVar PMID:25741868
- Agrn: ISO from ClinVar PMID:25741868
- Ahdc1: ISO from ClinVar PMID:25741868
- Akap9: ISO from ClinVar PMID:23861362
- Akt1 (AKT serine/threonine kinase 1): ISO from ClinVar PMID:25741868
- Alg8: ISO from ClinVar PMID:25741868
- Alpk3: ISO from ClinVar PMID:24033266
- Als2 (alsin Rho guanine nucleotide exchange factor ALS2): ISO from ClinVar PMID:25741868
- Ankk1: ISO from ClinVar PMID:25741868
- Ankrd1: ISO from ClinVar PMID:25741868
- Ankrd11: ISO from ClinVar PMID:25741868
- Ankrd26: ISO from ClinVar PMID:25741868
- Ankzf1: ISO from ClinVar PMID:28492532
- Anxa11: ISO from ClinVar PMID:25741868
- Aprt: ISO from ClinVar PMID:25741868
- Arhgef15: ISO from ClinVar PMID:17576681
- Arid1b: ISO from ClinVar PMID:18414213
- Arl6ip1: ISO from ClinVar PMID:28492532
- Arsl (arylsulfatase L): ISO from ClinVar PMID:25741868
- Asxl1 (ASXL transcriptional regulator 1): ISO from ClinVar PMID:25741868
- Atp13a2: ISO from ClinVar PMID:18414213
- Atp1a2: ISO from ClinVar PMID:25741868
- Atp2a1: ISO from ClinVar PMID:25741868
- Atp2b4: ISO from ClinVar PMID:25741868
- Atp6v0a4: ISO from ClinVar PMID:25741868
- Atp6v1e1 (ATPase H+ transporting V1 subunit E1): ISO from ClinVar PMID:25741868
- Atp7b: ISO from ClinVar PMID:25741868
- Atrn: ISO from ClinVar PMID:25741868
- Bace2 (beta-secretase 2): ISO from ClinVar PMID:25741868
- Bap1: ISO from ClinVar PMID:25741868
- Bbs5: ISO from ClinVar PMID:25741868
- Bbs9: ISO from ClinVar PMID:25741868
- Bicc1: ISO from ClinVar PMID:25741868
- Blm: ISO from ClinVar PMID:28492532
- Brd2: ISO from ClinVar PMID:28492532
- C1qc: ISO from ClinVar PMID:25741868
- C1s: ISO from ClinVar PMID:25741868
- C2cd3: ISO from ClinVar PMID:25741868
- C3: ISO from ClinVar PMID:25741868
- C4bpb: ISO from ClinVar PMID:25741868
- Ca8: ISO from ClinVar PMID:25741868
- Cacna1c: ISO from ClinVar PMID:28492532
- Cacna1s: ISO from ClinVar PMID:25741868
- Cadps: ISO from ClinVar PMID:28492532
- Cars2: ISO from ClinVar PMID:25741868
- Cask: ISO from ClinVar PMID:25741868
- Cblif: ISO from ClinVar PMID:25741868
- Ccdc88c: ISO from ClinVar PMID:18414213
- Cd33: ISO from ClinVar PMID:25741868
- Cdan1: ISO from ClinVar PMID:16141353
- Cdc14a: ISO from ClinVar PMID:28492532
- Cdh2 (cadherin 2): ISO from ClinVar PMID:25741868
- Cdh23: ISO from ClinVar PMID:25741868
- Cdk5rap2: ISO from ClinVar PMID:18414213
- Cep120: ISO from ClinVar PMID:28492532
- Cep164: ISO from ClinVar PMID:25741868
- Cep290: ISO from ClinVar PMID:25741868
- Cep63: ISO from ClinVar PMID:18414213
- Cfap410: ISO from ClinVar PMID:25741868
- Cfl2: ISO from ClinVar PMID:28492532
- Cftr: ISO from ClinVar PMID:25741868
- Chchd10: ISO from ClinVar PMID:25741868
- Chd7: ISO from ClinVar PMID:18414213
- Cit: ISO from ClinVar PMID:25741868
- Clcn2: ISO from ClinVar PMID:16199547
- Clcnkb: ISO from ClinVar PMID:25741868
- Clmn: ISO from ClinVar PMID:25741868
- Cln3: ISO from ClinVar PMID:25741868
- Cnot1: ISO from ClinVar PMID:25741868
- Cntnap2: ISO from ClinVar PMID:18414213
- Coa8: ISO from ClinVar PMID:25741868
- Coasy: ISO from ClinVar PMID:25741868
- Cog2: ISO from ClinVar PMID:25741868
- Cog6: ISO from ClinVar PMID:25741868
- Col12a1 (collagen type XII alpha 1 chain): ISO from ClinVar PMID:25741868
- Col13a1: ISO from ClinVar PMID:25741868
- Col1a1: ISO from ClinVar PMID:16199547
- Col1a2: ISO from ClinVar PMID:28492532
- Col3a1: ISO from ClinVar PMID:10706896
- Col4a1: ISO from ClinVar PMID:22522439
- Col4a2: ISO from ClinVar PMID:22209247
- Col4a4: ISO from ClinVar PMID:17576681
- Col5a1: ISO from ClinVar PMID:25741868
- Col6a1: ISO from ClinVar PMID:25741868
- Col6a2: ISO from ClinVar PMID:12840783
- Col6a3: ISO from ClinVar PMID:25741868
- Col7a1: ISO from ClinVar PMID:19814614
- Col9a2: ISO from ClinVar PMID:17576681
- Col9a3: ISO from ClinVar PMID:25741868
- Coq8b: ISO from ClinVar PMID:25741868
- Cox10: ISO from ClinVar PMID:28492532
- Cp: ISO from ClinVar PMID:25741868
- Cplane1: ISO from ClinVar PMID:25741868
- Crb2: ISO from ClinVar PMID:25741868
- Crispld2: ISO from ClinVar PMID:25741868
- Csde1: ISO from ClinVar PMID:28492532
- Csnk2a2: ISO from ClinVar PMID:25741868
- Ctc1 (CST telomere replication complex component 1): ISO from ClinVar PMID:25741868
- Ctnna1: ISO from ClinVar PMID:28492532
- Ctnna3: ISO from ClinVar PMID:25741868
- Ctps1: ISO from ClinVar PMID:25741868
- Ctr9: ISO from ClinVar PMID:28492532
- Cubn: ISO from ClinVar PMID:25741868
- Cycs: ISO from ClinVar PMID:25741868
- Dars2: ISO from ClinVar PMID:28492532
- Dbt: ISO from ClinVar PMID:25741868
- Dchs1: ISO from ClinVar PMID:25741868
- Dctn1: ISO from ClinVar PMID:19506225
- Ddx11: ISO from ClinVar PMID:28492532
- Depdc5: ISO from ClinVar PMID:25741868
- Dhtkd1: ISO from ClinVar PMID:17576681
- Diaph1 (diaphanous-related formin 1): ISO from ClinVar PMID:24033266
- Dicer1: ISO from ClinVar PMID:17920623
- Dld: ISO from ClinVar PMID:25741868
- Dmd: ISO from ClinVar PMID:25741868
- Dnah11: ISO from ClinVar PMID:25741868
- Dnah5: ISO from ClinVar PMID:24033266
- Dnah8: ISO from ClinVar PMID:25741868
- Dnah9: ISO from ClinVar PMID:25741868
- Dnm2: ISO from ClinVar PMID:25741868
- Dnmt3b: ISO from ClinVar PMID:25741868
- Dock6: ISO from ClinVar PMID:25741868
- Dock8: ISO from ClinVar PMID:24033266
- Dse: ISO from ClinVar PMID:25741868
- Dsg2: ISO from ClinVar PMID:24033266
- Egf: ISO from ClinVar PMID:25741868
- Ehhadh: ISO from ClinVar PMID:25741868
- Eif2b2: ISO from ClinVar PMID:25741868
- Eif2b3: ISO from ClinVar PMID:25741868
- Eif4g1: ISO from ClinVar PMID:25741868
- Eogt: ISO from ClinVar PMID:25741868
- Eps8: ISO from ClinVar PMID:24033266
- Ercc6: ISO from ClinVar PMID:25741868
- Evc: ISO from ClinVar PMID:28492532
- Evc2 (EvC ciliary complex subunit 2): ISO from ClinVar PMID:25741868
- Ext1: ISO from ClinVar PMID:25741868
- Fam98c: ISO from ClinVar PMID:28492532
- Fan1: ISO from ClinVar PMID:28492532
- Fanca: ISO from ClinVar PMID:15643609
- Fasn: ISO from ClinVar PMID:25741868
- Fbln5: ISO from ClinVar PMID:25741868
- Fbxl4: ISO from ClinVar PMID:25741868
- Fcho1: ISO from ClinVar PMID:17576681
- Fdxr: ISO from ClinVar PMID:25741868
- Fermt3: ISO from ClinVar PMID:25741868
- Fig4: ISO from ClinVar PMID:17576681
- Fkbp10: ISO from ClinVar PMID:25741868
- Fktn: ISO from ClinVar PMID:28492532
- Flad1: ISO from ClinVar PMID:25741868
- Flnb: ISO from ClinVar PMID:28492532
- Fn1: ISO from ClinVar PMID:28492532
- Fras1: ISO from ClinVar PMID:25741868
- Frem1: ISO from ClinVar PMID:25736269
- Frem2: ISO from ClinVar PMID:25741868
- Fus: ISO from ClinVar PMID:25741868
- Fyb1: ISO from ClinVar PMID:25741868
- Gaa: ISO from ClinVar PMID:11071489
- Ganab: ISO from ClinVar PMID:25741868
- Gba2: ISO from ClinVar PMID:25741868
- Gcgr: ISO from ClinVar PMID:28492532
- Gfm2: ISO from ClinVar PMID:28492532
- Gli3: ISO from ClinVar PMID:25741868
- Glud1: ISO from ClinVar PMID:25741868
- Gnas: ISO from ClinVar PMID:11600516
- Gne: ISO from ClinVar PMID:25741868
- Gpd1l: ISO from ClinVar PMID:25741868
- Gpt2: ISO from ClinVar PMID:25741868
- Gsn: ISO from ClinVar PMID:25741868
- Gsr: ISO from ClinVar PMID:25741868
- Gucy2c: ISO from ClinVar PMID:25741868
- H6pd: ISO from ClinVar PMID:28492532
- Hacd1: ISO from ClinVar PMID:28492532
- Hace1: ISO from ClinVar PMID:25741868
- Hip1: ISO from ClinVar PMID:25741868
- Hk1: ISO from ClinVar PMID:25741868
- Homer2: ISO from ClinVar PMID:25741868
- Hps1: ISO from ClinVar PMID:25741868
- Hr: ISO from ClinVar PMID:25741868
- Hsd17b4: ISO from ClinVar PMID:25741868
- Hspg2: ISO from ClinVar PMID:26467025
- Ifih1: ISO from ClinVar PMID:25741868
- Ift122 (intraflagellar transport 122): ISO from ClinVar PMID:28492532
- Ift172: ISO from ClinVar PMID:25741868
- Ift74: ISO from ClinVar PMID:28492532
- Ift81: ISO from ClinVar PMID:25741868
- Igf1r: ISO from ClinVar PMID:25741868
- Igsf10: ISO from ClinVar PMID:25741868
- Ints1: ISO from ClinVar PMID:25741868
- Itga2b: ISO from ClinVar PMID:25741868
- Itga3: ISO from ClinVar PMID:25741868
- Itga4: ISO from ClinVar PMID:25741868
- Itpr1: ISO from ClinVar PMID:25741868
- Ivd: ISO from ClinVar PMID:25741868
- Jak3: ISO from ClinVar PMID:25741868
- Kank1: ISO from ClinVar PMID:25741868
- Kank4: ISO from ClinVar PMID:28492532
- Kansl1: ISO from ClinVar PMID:20301783
- Kars1: ISO from ClinVar PMID:25741868
- Kcnab2: ISO from ClinVar PMID:28492532
- Kcnd3: ISO from ClinVar PMID:11310586
- Kcnj5: ISO from ClinVar PMID:25741868
- Kif26b: ISO from ClinVar PMID:25741868
- Kif5c (kinesin family member 5C): ISO from ClinVar PMID:25741868
- Kit: ISO from ClinVar PMID:25741868
- Kmt2b: ISO from ClinVar PMID:25741868
- Krt16: ISO from ClinVar PMID:28492532
- Lama1: ISO from ClinVar PMID:25741868
- Lama5: ISO from ClinVar PMID:25741868
- Lamb2: ISO from ClinVar PMID:20556798
- Lamc1: ISO from ClinVar PMID:25741868
- Lbr: ISO from ClinVar PMID:25741868
- Ldlr (low density lipoprotein receptor): ISO from ClinVar PMID:25741868
- Lepr: ISO from ClinVar PMID:28492532
- Lias: ISO from ClinVar PMID:25741868
- Limk1 (LIM domain kinase 1): ISO from ClinVar PMID:25741868
- Lman1: ISO from ClinVar PMID:25741868
- Lpin1: ISO from ClinVar PMID:25741868
- Lrba: ISO from ClinVar PMID:25741868
- Lrp10: ISO from ClinVar PMID:25741868
- Lrp2: ISO from ClinVar PMID:25741868
- Lrp4: ISO from ClinVar PMID:28492532
- Lrp5: ISO from ClinVar PMID:15024691
- Lss (lanosterol synthase): ISO from ClinVar PMID:25741868
- Magt1: ISO from ClinVar PMID:25741868
- Map3k1: ISO from ClinVar PMID:25741868
- Mapk8ip3: ISO from ClinVar PMID:25741868
- Mars1: ISO from ClinVar PMID:25741868
- Mat2a: ISO from ClinVar PMID:28492532
- Mccc1: ISO from ClinVar PMID:25741868
- Med23: ISO from ClinVar PMID:25741868
- Mesp1 (mesoderm posterior bHLH transcription factor 1): ISO from ClinVar PMID:25741868
- Mfn2: ISO from ClinVar PMID:16043786
- Mlh1: ISO from ClinVar PMID:25741868
- Mpv17: ISO from ClinVar PMID:16199547
- Mpzl2: ISO from ClinVar PMID:25741868
- Mrpl3: ISO from ClinVar PMID:25741868
- Msh2: ISO from ClinVar PMID:15849733
- Msh6: ISO from ClinVar PMID:25741868
- Mtr: ISO from ClinVar PMID:28492532
- Mtrr: ISO from ClinVar PMID:25741868
- Muc16: ISO from ClinVar PMID:25741868
- Mvd: ISO from ClinVar PMID:25741868
- Myh11 (myosin heavy chain 11): ISO from ClinVar PMID:25741868
- Myh7b: ISO from ClinVar PMID:28492532
- Myh9: ISO from ClinVar PMID:25741868
- Mylk: ISO from ClinVar PMID:25741868
- Mylk3: ISO from ClinVar PMID:28492532
- Myoz2: ISO from ClinVar PMID:25741868
- Mysm1: ISO from ClinVar PMID:28492532
- Nagpa (N-acetylglucosamine-1-phosphodiester alpha-N-acetylglucosaminidase): ISO from ClinVar PMID:25741868
- Nbea (neurobeachin): ISO from ClinVar PMID:25741868
- Ncor1: ISO from ClinVar PMID:25741868
- Ndrg1: ISO from ClinVar PMID:25741868
- Ndufv1: ISO from ClinVar PMID:28492532
- Ndufv3 (NADH:ubiquinone oxidoreductase subunit V3): ISO from ClinVar PMID:24033266
- Neb: ISO from ClinVar PMID:25741868
- Nek1: ISO from ClinVar PMID:28492532
- Nf1: ISO from ClinVar PMID:10607834
- Nfatc1: ISO from ClinVar PMID:25741868
- Nfkb2: ISO from ClinVar PMID:24033266
- Nipbl (NIPBL, cohesin loading factor): ISO from ClinVar PMID:25741868
- Nlrp1a: ISO from ClinVar PMID:25741868
- Nop10: ISO from ClinVar PMID:25741868
- Notch1: ISO from ClinVar PMID:15472075
- Npat: ISO from ClinVar PMID:28492532
- Nprl3: ISO from ClinVar PMID:25741868
- Nsmf: ISO from ClinVar PMID:25741868
- Nsun2: ISO from ClinVar PMID:17576681
- Nt5c2: ISO from ClinVar PMID:28492532
- Nt5c3a: ISO from ClinVar PMID:25741868
- Nthl1: ISO from ClinVar PMID:25741868
- Nubpl (NUBP iron-sulfur cluster assembly factor, mitochondrial): ISO from ClinVar PMID:28492532
- Nup155: ISO from ClinVar PMID:25741868
- Ofd1: ISO from ClinVar PMID:25741868
- Opa1: ISO from ClinVar PMID:11440988
- Osbpl2: ISO from ClinVar PMID:24033266
- Otof: ISO from ClinVar PMID:24033266
- P2rx2: ISO from ClinVar PMID:24033266
- Pacs1: ISO from ClinVar PMID:25741868
- Pacs2: ISO from ClinVar PMID:25741868
- Palb2: ISO from ClinVar PMID:17200668
- Park7: ISO from ClinVar PMID:25741868
- Pcbd1: ISO from ClinVar PMID:28492532
- Pcca: ISO from ClinVar PMID:15464417
- Pccb: ISO from ClinVar PMID:25741868
- Pdgfra: ISO from ClinVar PMID:17576681
- Pdgfrb: ISO from ClinVar PMID:28492532
- Pex1: ISO from ClinVar PMID:25741868
- Pex5: ISO from ClinVar PMID:25741868
- Pex6: ISO from ClinVar PMID:25741868
- Phgdh: ISO from ClinVar PMID:25741868
- Phkg2: ISO from ClinVar PMID:28492532
- Piga: ISO from ClinVar PMID:10087994
- Pign: ISO from ClinVar PMID:25741868
- Pkhd1: ISO from ClinVar PMID:25741868
- Pkp2: ISO from ClinVar PMID:20031617
- Pla2g4a (phospholipase A2 group 4A): ISO from ClinVar PMID:25741868
- Plcd1: ISO from ClinVar PMID:25741868
- Plekhm2 (pleckstrin homology and RUN domain containing M2): ISO from ClinVar PMID:28492532
- Plg: ISO from ClinVar PMID:25741868
- Pltp: ISO from ClinVar PMID:17576681
- Pms2: ISO from ClinVar PMID:28492532
- Pnkp: ISO from ClinVar PMID:20118933
- Pold1: ISO from ClinVar PMID:25741868
- Pole: ISO from ClinVar PMID:20951805
- Pomt1: ISO from ClinVar PMID:18414213
- Por (cytochrome p450 oxidoreductase): ISO from ClinVar PMID:28492532
- Pot1: ISO from ClinVar PMID:16199547
- Ppib: ISO from ClinVar PMID:25741868
- Prepl: ISO from ClinVar PMID:25741868
- Prkg1: ISO from ClinVar PMID:25741868
- Prkn: ISO from ClinVar PMID:25741868
- Prkra: ISO from ClinVar PMID:25741868
- Ptprc: ISO from ClinVar PMID:25741868
- Ptpro: ISO from ClinVar PMID:25741868
- Ptprs: ISO from ClinVar PMID:25741868
- Pts (6-pyruvoyl-tetrahydropterin synthase): ISO from ClinVar PMID:28492532
- Pycr1 (pyrroline-5-carboxylate reductase 1): ISO from ClinVar PMID:19576563
- Pygm (glycogen phosphorylase, muscle associated): ISO from ClinVar PMID:25741868
- Rab3gap1: ISO from ClinVar PMID:25741868
- Rad50: ISO from ClinVar PMID:28492532
- Rasgrp2: ISO from ClinVar PMID:19064721
- Rbpj: ISO from ClinVar PMID:25741868
- Recql4: ISO from ClinVar PMID:28492532
- Ren (renin): ISO from ClinVar PMID:25741868
- Retreg1: ISO from ClinVar PMID:25741868
- Rgs6: ISO from ClinVar PMID:25741868
- Rnaseh1: ISO from ClinVar PMID:25741868
- Rnaseh2b: ISO from ClinVar PMID:25741868
- Rnaseh2c: ISO from ClinVar PMID:25500883
- Robo1: ISO from ClinVar PMID:28492532
- Rpa1 (replication protein A1): ISO from ClinVar PMID:25741868
- Rpl26: ISO from ClinVar PMID:25741868
- Rsph4a: ISO from ClinVar PMID:25741868
- Rubcn: ISO from ClinVar PMID:25741868
- Runx1: ISO from ClinVar PMID:25741868
- Runx2: ISO from ClinVar PMID:25741868
- Ryr2: ISO from ClinVar PMID:24033266
- Sall1: ISO from ClinVar PMID:25741868
- Samd11: ISO from ClinVar PMID:25741868
- Sbds: ISO from ClinVar PMID:12496757
- Scarb1: ISO from ClinVar PMID:25741868
- Scn1a (sodium voltage-gated channel alpha subunit 1): ISO from ClinVar PMID:25741868
- Scn1b (sodium voltage-gated channel beta subunit 1): ISO from ClinVar PMID:28492532
- Scn2a: ISO from ClinVar PMID:17576681
- Scn8a: ISO from ClinVar PMID:28492532
- Scnn1g: ISO from ClinVar PMID:10391210
- Sec24d: ISO from ClinVar PMID:25741868
- Serac1: ISO from ClinVar PMID:17576681
- Serpina1: ISO from ClinVar PMID:10194472
- Serpinh1: ISO from ClinVar PMID:25741868
- Serpini1: ISO from ClinVar PMID:25741868
- Setd2: ISO from ClinVar PMID:25741868
- Sgsh: ISO from ClinVar PMID:28492532
- Shank3: ISO from ClinVar PMID:25741868
- Sik1: ISO from ClinVar PMID:25741868
- Sil1: ISO from ClinVar PMID:25741868
- Sin3a: ISO from ClinVar PMID:25741868
- Slc16a1 (solute carrier family 16 member 1): ISO from ClinVar PMID:25741868
- Slc25a22: ISO from ClinVar PMID:25741868
- Slc25a4: ISO from ClinVar PMID:28492532
- Slc39a7: ISO from ClinVar PMID:25741868
- Slc3a1 (solute carrier family 3 member 1): ISO from ClinVar PMID:25741868
- Slc5a1: ISO from ClinVar PMID:24033266
- Slc6a8: ISO from ClinVar PMID:15154114
- Smarcal1: ISO from ClinVar PMID:25741868
- Smarce1: ISO from ClinVar PMID:25741868
- Smchd1: ISO from ClinVar PMID:25741868
- Sord (sorbitol dehydrogenase): ISO from ClinVar PMID:25741868
- Sp110: ISO from ClinVar PMID:25741868
- Spag1: ISO from ClinVar PMID:25741868
- Sparc: ISO from ClinVar PMID:25741868
- Speg: ISO from ClinVar PMID:25741868
- Spg11 (SPG11 vesicle trafficking associated, spatacsin): ISO from ClinVar PMID:25741868
- Spink1: ISO from ClinVar PMID:10691414
- Sptan1 (spectrin, alpha, non-erythrocytic 1): ISO from ClinVar PMID:25741868
- Sptbn2: ISO from ClinVar PMID:25741868
- Srpk2: ISO from ClinVar PMID:25741868
- St3gal5: ISO from ClinVar PMID:28492532
- Stac3: ISO from ClinVar PMID:25741868
- Stat1 (signal transducer and activator of transcription 1): ISO from ClinVar PMID:28492532
- Stat3 (signal transducer and activator of transcription 3): ISO from ClinVar PMID:28492532
- Strada: ISO from ClinVar PMID:28492532
- Strc: ISO from ClinVar PMID:24033266
- Stxbp1: ISO from ClinVar PMID:28492532
- Sun2 (Sad1 and UNC84 domain containing 2): ISO from ClinVar PMID:25741868
- Syne1: ISO from ClinVar PMID:25741868
- Synj1: ISO from ClinVar PMID:25741868
- Taldo1: ISO from ClinVar PMID:25741868
- Tapt1: ISO from ClinVar PMID:25741868
- Tbk1: ISO from ClinVar PMID:25741868
- Tbxas1: ISO from ClinVar PMID:25741868
- Tctn1: ISO from ClinVar PMID:25741868
- Tfg: ISO from ClinVar PMID:25741868
- Tgfb1: ISO from ClinVar PMID:25741868
- Tgfb3: ISO from ClinVar PMID:25741868
- Thada: ISO from ClinVar PMID:25741868
- Tia1: ISO from ClinVar PMID:25741868
- Tjp2 (tight junction protein 2): ISO from ClinVar PMID:28492532
- Tlr3: ISO from ClinVar PMID:25741868
- Tmem126a: ISO from ClinVar PMID:25741868
- Tmem237: ISO from ClinVar PMID:25741868
- Tmem67: ISO from ClinVar PMID:16199547
- Tmpo: ISO from ClinVar PMID:25741868
- Tnfaip3: ISO from ClinVar PMID:20483768
- Tnni3: ISO from ClinVar PMID:25741868
- Tns2: ISO from ClinVar PMID:25741868
- Tor1aip1 (torsin 1A interacting protein 1): ISO from ClinVar PMID:25741868
- Tp53: ISO from ClinVar PMID:11793474
- Tpi1 (triosephosphate isomerase 1): ISO from ClinVar PMID:25741868
- Trem2: ISO from ClinVar PMID:25042114
- Trim28: ISO from ClinVar PMID:28492532
- Trip11: ISO from ClinVar PMID:25741868
- Trmu: ISO from ClinVar PMID:25741868
- Trpm4: ISO from ClinVar PMID:28492532
- Trpv4: ISO from ClinVar PMID:25741868
- Tsc2: ISO from ClinVar PMID:21309039
- Ttn: ISO from ClinVar PMID:23861362
- Tubgcp6: ISO from ClinVar PMID:25741868
- Tyk2: ISO from ClinVar PMID:25741868
- Uba1: ISO from ClinVar PMID:25741868
- Ush2a: ISO from ClinVar PMID:24033266
- Usp18: ISO from ClinVar PMID:25741868
- Utp4: ISO from ClinVar PMID:28492532
- Vav1: ISO from ClinVar PMID:28492532
- Vcl: ISO from ClinVar PMID:25741868
- Vcp: ISO from ClinVar PMID:25741868
- Vhl: ISO from ClinVar PMID:17024664
- Vps13a: ISO from ClinVar PMID:25741868
- Vps13b (vacuolar protein sorting 13 homolog B): ISO from ClinVar PMID:19006247
- Vps13c: ISO from ClinVar PMID:25741868
- Vps45: ISO from ClinVar PMID:25741868
- Wdfy3: ISO from ClinVar PMID:25741868
- Wdr36: ISO from ClinVar PMID:28492532
- Wdr62: ISO from ClinVar PMID:25741868
- Wwox: ISO from ClinVar PMID:25741868
- Xpc: ISO from ClinVar PMID:18414213
- Xpr1: ISO from ClinVar PMID:28492532
- Zap70: ISO from ClinVar PMID:25741868
- Zc3h4 (zinc finger CCCH-type containing 4): ISO from ClinVar PMID:25741868
- Zcchc8 (zinc finger CCHC-type containing 8): ISO from ClinVar PMID:25741868
- Zfp57: ISO from ClinVar PMID:18414213
- Zfyve26: ISO from ClinVar PMID:25741868
- Zfyve27: ISO from ClinVar PMID:16826525

Genes annotated directly: ISO from ClinVar (7554):
Kctd9, Zfpm1, Caps2, Tmem11, Sipa1l1, Fra10ac1, Surf4, Tp53bp1, Usp19, Seh1l, Eif3e, Asb1, Efr3a, Efhd1, Mterf2, Sema4c, Capn5, Xpo4, Ppp3ca, Plxnb1, Mrps26, Slc25a25, Cand1, Cenpv, Atp8b3,
Tmem94, Txn1, St7, Macrod1, Abhd6, Mrps22, Spdl1, Olfml2a, Tmc2, Rex1bd, Gadd45a, Dtnbp1, Stoml3, Rflna, Tarbp2, Btg1, Pkd1l2, Nsrp1, Hoatz, Fsip2, Atp11b, Rttn, Npc1l1, Slc28a1, Ano9,
Exoc3l1, Pvr, Fnbp1, Cdc16, Rtkn, Nvl, Hcn1, Cpne2, Krt78, Tsen2, Ccng2, Mpc1, Pdgfc, Plxna4, Vps26c, Erlin2, Nrf1, Acot8, Cerk, Dnajc21, Reep4, Wdr83, Elk4, Nln, Hmgn3,
Fhl1, Stip1, Pi16, Nek11, Slc1a2, Camta2, Fbxl17, Prkacb, Slc4a8, Vps9d1, Ecm1, Usf3, Lrp1, Chn1, Plekha2, Arhgap23, Hhip, Reln, Cdk5rap1, Uhrf1, Ssh1, Adamts19, G3bp1, Etv1, Farsb,
Poln, Eya1, Cfap100, Dock10, Bod1l1, Ccdc198, Ncbp2, Cacnb2, Auh, Hmox1, Neurl4, Srcin1, Slfn9, Prdm8, Rock1, Uri1, Cep350, Cstpp1, Sap130, Sf3a2, Nsfl1c, Lamc2, Mark1, Dnah17, Kremen1,
Rap1b, Nlk, Lzic, Slc39a9, Slc25a30, Ncbp3, Fcgrt, Mier3, Tlk1, Agps, Vav2, Rbm45, Rabep1, Neil1, Ddx19a, Bltp1, Sec23b, Grb10, Nudc, Ptgds, Fsaf1, Cilk1, Lnx1, Arhgef11, Etf1,
Cdc37l1, Cd70, Hycc1, Rnf214, Crispld1, C7h12orf75, Aplnr, Cct8, Creld2, Naaa, Arhgap17, Apobr, Ankrd54, Ndfip2, Mapk8, Amer3, Arhgap32, Drg1, Cstf1, Zfpl1, C3h20orf96, Usp37, Ppp2r5a, Dennd5b, Pdcd6ip,
Dennd4c, Foxf2, Pdzk1ip1, Mtus1, Epha7, Prr5l, Robo2, Yars2, Gpat3, Siral1, Acp6, Lgals4, Tmem169, Snrnp200, Asb13, Katnbl1, Pxylp1, Cmas, Mroh2b, Mmp15, Bzw2, Ddc, Mbtps2, Hcn4, Tsen15,
Ccdc25, Aqp4, Cth, Ampd1, Akna, Rnft1, Ap4s1, Ass1, Bms1, Stmn1, Usp25, Tgoln2, Kitlg, Parn, Tafa2, Tollip, Ubn1, Cmpk2, Gria1, Polh, Serhl2, Egr1, Lysmd3, Ccdc171, Uqcrb,
Vdac2, Copz2, Hnrnpu, Rb1cc1, Rad51c, Anln, Rab13, Rpn1, Agfg1, Slc39a13, Baiap2, Mea1, Ccdc137, Timm23, Morc3, Jmy, Elapor1, Fry, Serpini2, Rdh8, Skp2, Itgae, Stmn2, Armc3, Atp2a2,
Smarcd2, Dpep1, Prag1, Dzank1, Kmt2c, Tedc1, Enah, Dcdc2a, Wasf1, Heatr5b, Terf1, Ezh2, Gda, Fscn3, Rln1, Flywch1, Arl14ep, Cep89, Armc5, Ugp2, Peli2, Tmem117, Lima1, Ulk3, Garin1a,
Wdr19, Nav2, Tmem198, Cdk16, Mtch2, Ilk, Zscan5b, Klhdc10, Scaf8, Prkch, Aqp5, Sirt1, Vrk3, Ube2l3, Cenpt, Gkap1, Tbc1d9b, Ssbp1, Mrs2, Ogdhl, R3hdm1, Rasa4, Mtfr1, Pprc1, Mrpl38,
Epha6, Prdx3, Prpf40a, Pabpc1, R3hdm4, Xirp2, Usf1, Rnf10, Fstl4, Zfp362, Pcgf6, Srrt, Gps1, Lce1e, Rnf20, Sema7a, Mast4, Map2k6, Cdc14b, Chrna1, Cobl, Alg6, Tmem116, Galnt17, Ggt5,
Ccdc175, Clip1, Ccser2, Ctbp2, Tubgcp2, Hexb, Akap8, Ift52, Prpf38b, Dact2, Mmp10, Bmp2, Chd8, Ddx52, Ankmy2, Phkb, Ero1b, Fubp1, Cenpl, Atm, Nip7, Mfap2, Bst1, Map3k9, Itfg2,
Aftph, Nhlrc2, Dennd1b, Adamts7, Lrrcc1, Hdac11, Sorcs2, Brd9, Nup107, Ugdh, Rfxap, Stt3a, Acsl1, Ubr1, Xylt1, Tbcd, Mknk2, Morn3, Col5a3, Ctif, Slco5a1, Stk24, Cd55, Mindy3, Spmip7,
Golm1, Mrpl17, Ttll5, Calm1, Med28, Adat1, Ednra, Slc37a2, Efs, Actr6, Mcrip2, Htr4, Lgmn, P3h1, Riok2, Slc49a4, Rnaset2, Macc1, Ammecr1l, Zfp729, Uqcrc1, Phyhd1, Kif3c, Ube2i, Emc1,
Flii, Dbnl, Snx5, Dact3, Nxph2, Klhl42, Ablim2, Vsnl1, Osbp, Bank1, Slc19a1, Lce1m, Plcg1, Sftpd, Sds, Cnot6l, Snx17, Cd22, Tkt, Bcam, Dtna, Praf2, Maml3, Alpp, Kcnc3,
Ppa1, Ptprn, Lrrc56, Hoxa1, Tmem181, Stmn3, Usp36, Kif2c, Map4k2, Spata9, Mgat5, Elf4, Rad21l1, Xdh, Tmem45b, Zfp385c, Higd1a, Med30, Mast3, Cep20, Samd14, Morc2, Mtmr1, Slfn14, Tp63,
Susd4, Plekha8, Fbxl20, Card6, Lmtk2, Morn1, Shc1, Fbxo17, Tex14, Lmf2, Ankh, Dcaf13, Diaph2, Tpm4, Ogdh, Edf1, Lrp1b, Dnaja4, Tenm2, Prpf3, C11h3orf38, Lcn8, Gls, Tpm3, Ppa2,
Slc25a17, Firrm, Si, Fam13a, Klrb1a, App, Rbbp7, Psmc6, Snrpg, Ywhaz, Lmntd2, Rab2a, Parp6, Usp43, Lpin3, Ccng1, Ube2w, Ewsr1, Dpp7, Slc9b2, Cldn7, Trappc8, Npepps, Cfh, Ctsw,
Ptpn4, Cyb5d2, Rhot1, Cpq, Ddx3x, Gpr15lg, Ppp1r12c, Grwd1, Arrdc3, Mcc, Fer, Arl1, Wt1, Plk4, Myo10, Oxa1l, Rasgrf2, Atf5, Pdzd8, Cox5b, Ugt8, Hdlbp, Zc3h7b, Vwde, Fam20b,
Camta1, Fam234b, Sh3pxd2b, Dhx15, Pnpla4, Phf19, Parp4, Tmed10, Nat10, Tmc4, Me2, Ahcyl1, Naalad2, Entrep3, Fhip2b, Bkgd, Afg2b, Sppl2a, Cimip1, Tbc1d22a, Tyw1, Scamp4, 2510039O18Rikl, Nrtn, Slc2a1,
Ism2, Tmem167a, Zswim6, Mb21d2, Hhipl1, Klk6, Stra8, Mospd2, Tspan17, Cxhxorf38, Ermn, Smco4, Slc29a3, Cdh11, Wdr12, Lgals5, Dhx36, Rapgef6, Nbn, Alox5, Ntf3, Rock2, Lrrc27, Msra, Fbxo28,
Fhad1, Scg3, Idh3a, Gigyf1, Top3b, Sirpa, Ift20, Pdlim5, Zdhhc8, Noc4l, Zfp646, Cbx7, Samd9, Dnaaf8, Ptpn6, Xkr5, Bbs1, C2h1orf54, Dnajc7, Zc3h14, Mcph1, Clns1a, Sytl2, Begain, Abhd4,
Vcan, Gtse1, Efl1, Epha1, Tmprss7, Slc25a27, Ttc7a, Psd2, Tmem87b, Uchl5, Dhx58, Tatdn3, C7h12orf54, Rsu1, Htra2, Narf, Ap1g1, Dnm1l, Marchf1, Gal3st4, Kiaa1328, Cpe, Plscr1, Drd3, Mllt10,
Gca, Irs2, Bcl7a, Adgrf1, Vstm4, Trpm2, Qtgal, Gsdmd, Sall3, Cacna1b, Creb3l4, Cdc37, Pdia2, Echs1, Rad54l2, Bcl7b, Plekhs1, Rubcnl, Itpr3, Cdkl3, Tmem154, Ypel2, Plod3, Frs2, Zmym4,
Anxa3, Iqcb1, Vegfa, Necap2, Fyb2, Brd8, Mrpl45, Ms4a4a, Otulinl, Dgkz, Psmb9, Sart3, Ctsh, Atp6v0e1, Fam149b1, Pias4, Hdac7, Ehf, Sec31b, Dmc1, Scp2, Zfp239, Cmtm8, Ar, Adamts14,
Golgb1, Med10, Ms4a14, Fxr1, Dlx4, Pkn3, Parvg, Tarbp1, Sfi1, Upf1, Unc80, Rbm41, Zc3h7a, Hjurp, Exosc7, Lemd2, Slc39a12, Acbd4, Ppm1b, Snai1, Asb7, Rmnd5a, Stk10, Plcg2, Trmt44

Disease: uterine corpus endometrial carcinoma
A uterine corpus cancer that is derives from the inner lining of the uterus.
Identifier: DOID:0050939
Parent terms: is a endometrial carcinoma; is a uterine corpus cancer
